Organism: Homo sapiens
Source: Enrichr library BioPlex 2017
Set type: proteins that physically interact with the named protein or belong to its complex
Resource: http://bioplex.hms.harvard.edu/

Genes (18):
- CCDC121 (coiled-coil domain containing 121)
- CSNK2A2 (casein kinase 2 alpha 2)
- DET1 (DET1 partner of COP1 E3 ubiquitin ligase)
- ETV5 (ETS variant transcription factor 5)
- FBRS (fibrosin)
- FBXO25 (F-box protein 25)
- OTUB1 (OTU deubiquitinase, ubiquitin aldehyde binding 1)
- PCGF3 (polycomb group ring finger 3)
- PECR (peroxisomal trans-2-enoyl-CoA reductase)
- RCBTB2 (RCC1 and BTB domain containing protein 2)
- RDH12 (retinol dehydrogenase 12)
- RNF10 (ring finger protein 10)
- RNF220 (ring finger protein 220)
- RNF25 (ring finger protein 25)
- TOPORS (TOP1 binding arginine/serine rich protein, E3 ubiquitin ligase)
- UBB (ubiquitin B)
- USP15 (ubiquitin specific peptidase 15)
- USP7 (ubiquitin specific peptidase 7)

Gene set: UBE2E3
